# positive regulation of integrin biosynthetic process

Organism: Macaca mulatta
Source: Gene Ontology annotations
Aspect: biological process
Evidence codes: IEA electronic annotation; ISS sequence or structural similarity

Any process that activates or increases the frequency, rate or extent of the chemical reactions and pathways resulting in the formation of integrins.

Genes annotated directly (3):
- AR (androgen receptor): involved in, IEA
- NOX1 (NADPH oxidase 1): involved in, IEA
- TGFB2 (transforming growth factor beta 2): acts upstream of, ISS

Identifier: GO:0045726
Synonyms: positive regulation of integrin anabolism; positive regulation of integrin biosynthesis; positive regulation of integrin formation; positive regulation of integrin synthesis; up regulation of integrin biosynthetic process; up-regulation of integrin biosynthetic process
Parent terms: is a positive regulation of macromolecule biosynthetic process; is a regulation of integrin biosynthetic process; is a positive regulation of cellular component organization
Regulates: positively regulates integrin biosynthetic process
